Organism: Rattus norvegicus
Source: miEAA, GO Annotations indirect mature

microRNAs (11):
rno-miR-350 rno-miR-25-3p rno-miR-132-3p rno-miR-1-3p rno-miR-378a-3p rno-miR-145-5p rno-miR-19b-3p rno-miR-378a-5p rno-miR-7b rno-miR-212-3p rno-miR-7a-5p

microRNA set: cellular response to oxidative stress (GO:0034599)
